# H3K4me3_skeletal muscle cell_hg19_1

Organism: Homo sapiens
Source: Harmonizome dataset ENCODE Histone Modification Site Profiles
Set type: histone modification site profile
Association: gene-histone modification site profile associations by modification of histone near gene in cell line
Measurement: histone DNA-binding by ChIP-seq

Genes (2162):
B3GALT2, CALCB, BRINP1, CENPS, CCNJL, ABCB8, ACSF3, ADORA2A-AS1, AANAT, C5orf63, AKIRIN2, CDC42SE1, TRAPPC14, AKR7A2, AKAP5, ATAD3B, AMZ2, CAAP1, UQCC6, BTBD8, ATP6V1A, DEPP1, CCNT2, AKT2, ADAMTS9,
C2CD2L, CA9, ANKRD12, ACER2, ADGRL1, APOBEC3G, ARSA, ACAP2, CDCA2, CC2D2A, CCNL1, ARL6IP6, APOBEC3B, CDON, C19orf38, ARFIP1, AIP, CCDC74B, CFAP77, APBB2, BCAT1, BCL9L, ACTR3, ZFTA, AP4B1,
CCDC157, AIMP1, COQ8A, AFF4, CD34, ACOX3, ACAT1, ARPP19, CACNG6, ARFGEF2, CDK2AP1, ATG4C, B3GLCT, CDC40, CD274, C5orf24, BEND5, ABCD2, APP, CAMSAP2, ASB16, TMEM268, TSLIG2, ATP2A2, C2orf68,
B9D1, CCZ1B, ANKRD36BP2, ANKRD63, CDT1, BRWD1, SPMIP4, CA3, AP4E1, CDKL5, CIMIP5, ATL2, BLOC1S2, ANXA6, ACTR5, ABHD6, ATP6V0A2, CDH2, AHI1, ACTR8, TRIR, ARFGAP1, CAMK4, CDK1, ANAPC16,
APPBP2, MISO1, CDV3, AXDND1, ADK, C8orf82, ANKRD39, ATP6V1C1, APEX1, CCDC47, EMSY, CCNL2, PKD1L1-AS1, CAPN15, CDK2, CD302, CCDC59, KYAT3, ADAMTS3, BRCA1, ADRA2B, ARL8B, BCAR1, APPL1, AASS,
CACNA1S, CCDC181, APOOL, ANKRD49, ALDH1A3, AKR1C1, FAM120A2P, CDKL3, MIR1915HG, CACNA1D, ADRM1, B3GNT4, ADM, CIMIP2C, BIN1, C10orf95, ABCC5, BAZ2B, ALDH1A2, ARMCX6, CAPN5, CCDC167, BCL2L11, ASAH2B, ATP6V0B,
ARHGAP44, ARK2N, ADAMTS4, C1orf94, ALG3, CDC7, ARPC4, ABHD8, ABCC10, ABCB7, CASP8AP2, AGO2, CD2AP, ANKRD18DP, ANKRD44, BTBD2, CALM3, C8G, CDKN2B-AS1, CCNDBP1, CDC14A, CDKN2B, ASB3, CDKN2AIP, CDCP1,
CBLN3, CCDC137, AHCTF1, ACVR2A, AP2A1, BRK1, ARRDC1, ADGRB3, ARID5A, ARL4D, CACNA1H, CAPRIN2, CFAP210, BNC2, GRK2, VPS35L, ABL2, AGPS, ARHGAP19, ARFRP1, ANKRD10, ATXN7L2, BFAR, C16orf46, BBS4,
CBR1, BMP8A, TIMM29, AMOTL1, ANKRD52, ALDH2, C1QTNF6, CZIB, MCUB, AMPH, CAMKMT, BTBD10, C14orf93, ADI1, BCO2, ADSS2, ADAM22, CARD19, BARX1, ADAM33, ASS1, B3GAT3, FAM241B, ACO1, BST1,
CCDC6, ATE1, ANKRD27, BCAS2, CBLB, ATP11A, CDK10, CDC27, BAHCC1, ADAMTS9-AS2, BGN, AFG3L2, CCSAP, B4GALT2, ATXN7L3B, FIRRM, C21orf58, ABTB2, CDRT15P3, ARF6, BTBD7, ACTL10, ATP8B1, C5orf22, AP3S2,
CCBE1, C14orf119, CDKN3, ARRDC3, CYREN, CACNB4, CCDC159, AP3D1, BLOC1S4, ARMC7, ANK1, CCDC127, CA8, ADGRA3, ARL4C, ADAT2, C3orf62, CDK12, CCDC97, MEIOC, CCNK, BRWD3, CCDC22, CD99L2, CD74,
ADH5, CCDC89, CASP2, C2CD4C, CDH7, DNAAF19, AP1B1, CEBPA, ATP7A, ANTXR1, CDHR1, C7orf57, AIMP2, BACH2, ACSS1, ATP5PD, CCDC68, CDC123, CAPS2, ANKMY2, ARRDC2, AP1S2, AXIN2, ATN1, CDCA7L,
BCR, ARHGAP24, BCKDHB, C17orf100, POLR1G, C11orf52, ABI1, BLCAP, AHDC1, B3GNT7, BAG1, CD55, ACTN1, BANF1, AKAP1, AIF1L, AKTIP, CFAP119, CCDC81, ATF3, CCT6B, CASP6, BORCS7, ABCG2, ARID2,
ACAD8, ARAP2, FAAP24, ACVR1C, ACSL4, ARMH1, CD72, LINC01621, CBX8, BKGD, ASB16-AS1, C9orf50, CBX5, ATMIN, ARID4A, ADAM9, ARMC9, CA11, ALKBH5, ASB13, ARRDC1-AS1, CELF5, C1QTNF1, BMP6, ARHGAP18,
ADPRS, C10orf53, C11orf58, ALDH1L1, AGMO, B4GALT6, CAMTA2, CCNE2, AKAP8L, APOL1, C2CD2, BOLA3-DT, TMEM267, CCDC25, CACTIN-AS1, ABCA17P, CEBPZ, BMI1, C22orf15, IHO1, ASXL1, C2CD3, CALCA, CFAP410, AFTPH,
CCNT1, ALK, SPINDOC, BATF3, GATD3, BUB3, IRX2-DT, CCDC140, DNAAF8, CBY1, ADAT1, ATP5MF-PTCD1, BAK1, CDK2AP2, FAM174C, SNHG32, ALKBH7, ABHD12, ALS2CL, AK5, CARF, BAALC, KYAT1, B3GALNT2, ACAD11,
BCRP3, APAF1, ASCC3, DCPH1, C17orf75, ADIPOR2, ALAS1, C1orf159, HDHD5-AS1, BRF1, C1QBP, ARHGEF3, C1orf53, AIFM3, MRNIP, CCDC163, APBB1, ILRUN, BET1L, AKAP8, BRWD1-AS1, ACCS, AIG1, C1QTNF2, CDH18,
DORIP1, ASTN2, ARMCX4, CCDC51, BRSK1, CACTIN, ABCC3, C1orf115, ARHGAP20, ARPP21, BMPER, ACBD7, CDC42EP4, ARHGEF26, AGPAT4, BEND4, ADM2, ALG13, ANXA2R, ADAM32, CDR2, BICC1, CASP4, CAMSAP1, BET1,
ANKRD11, AARS1, CCDC66, BCL6B, BBS12, CLMB, ACTMAP, AHCYL2, BCL2L13, CD38, CFAP298, ANKRD26, CAPZB, CDC42EP1, ADSL, CCNJ, CARINH, CDC45, AIFM2, CCDC124, ACTR10, ALDH1L2, BAHD1, AACS, ARHGEF2,
ABCA2, ADAM10, ERG28, ALOX12, C5orf52, CARD16, ANKRD46, C15orf61, CAHM, ACTR3B, C15orf40, BARD1, ARL1, BSN-DT, ARL13B, ATP6V0E2, CAMK1, CARS1, ARMH4, ARID1B, RBIS, CCDC186, CDCA8, CDK11A, ARHGAP19-SLIT1,
ASPSCR1, ANXA1, CDC42, ACADM, CDK20, CFAP161, ARAP3, KNL1, ATP5F1E, C11orf65, ANKRD42, B3GALNT1, CCDC3, ALDH6A1, ATP1A3, ARG2, LINC02872, STMP1, ADORA1, AGAP11, CD40, RUSF1, AP3M1, ALKBH3, PAXX,
ATOH8, CDS1, ABCC6P1, C9orf72, C16orf86, BZW2, NAXD, FAM241A, ATF2, DMAC2L, CDK5RAP3, CCDC28A, TOP6BL, C1orf216, ANGPTL5, CCT6A3P, ASB1, ACAN, ARSB, ACOT4, ATP1A1-AS1, ARF3, APLN, CCDC38, HDIP1,
ARPIN-AP3S2, ATP6V1G1, ACY1, AGO4, ARSD, CENPS-CORT, ARL2, ZNG1E, C2orf15, CCT3, RAB5IF, CCDC15, ATG2B, ARL2BP, AP2B1, ARPC4-TTLL3, CDK15, ANKRD37, ARIH1, CAMK1D, SPACA9, ARPC3, CD320, BTRC, ARL6,
HAPSTR1, CAMKK1, ARPC1A, C6orf89, CFAP299, AVEN, C11ORF48, CCDC88C, BMP4, CDK19, ARFGEF3, BIRC3, AGBL2, MOSMO, CANX, ATR, ALCAM, YJU2B, AEN, CACNA1B, AHCYL1, ATG14, CABCOCO1, ATG101, CATSPER2P1,
C14orf39, BOLL, BCAS4, CDCA5, ANKS6, ALG2, BRD1, BTBD19, CELF4, ODAD1, B4GALT4, ACOT8, CCDC174, ANKRD35, CCDC184, ASXL2, ANKLE2, ADRA2C, CDKN2C, ARHGAP23, C21orf91, ATF6B, ARVCF, ABTB1, ADAMTS17,
BTC, ARL16, ATP6V1F, C19orf48P, CDC14B, ADRB2, PALM2AKAP2, AMD1, ATP1B3, ARHGEF37, ANLN, CCM2, CCDC63, CCDC177, ADAMTSL5, CASD1, ATP6AP2, C6orf120, COQ8B, DOCK8-AS1, BMPR1B, ACOT13, CDC26, CDIPT, ATG7,
ACAP3, ABHD15, ANGPTL1, ASL, CDH12, APOBEC3C, CDH10, C3orf36, ATP1A1, ARL8A, ANXA5, C12orf60, TMEM121B, C8orf34, EPCIP-AS1, CFAP206, CFAP90, CD9, ARSJ, ARMC8, BAIAP3, ACOT9, STUM, BSG, CCDC74A,
BCCIP, MTRES1, AHR, A4GALT, ASF1B, C8orf58, CCDC169-SOHLH2, ARHGDIG, ARV1, ARL15, INTS13, ARHGAP4, ARPC2, ATP5MC3, CDC42SE2, AGBL4, ABCF2, RNF32-DT, ANXA2, ADRA2A, C20orf96, CDH9, CAMK2G, C7orf25, C6orf62,
BOD1L1, CD70, ASCL1, AP3B1, AKT1, CCT4, CCDC171, ALDH3A2, CDKL1, ARFGEF1, ARHGAP22, CASS4, ODAD2, ACSF2, CDCA7, BARHL2, CALY, APC2, CDKN1B, BBC3, ARF1, APOA1, CADPS, ABCC1, JHY,
APOBEC3D, ACTC1, ATP6V1B2, CBX4, ABCB10, CBS, CASC2, FERRY3, ARL3, CCDC42, CCNA2, ATAD2, CD44, ARHGEF40, ARL6IP5, PGGHG, ATP2A3, AURKAIP1, BAALC-AS2, MIR646HG, PHAF1, C1GALT1C1, CDH15, AQP11, AKR7A3,
BPGM, CCNF, AKAP12, AP1S1, AGO1, ARMC3, BTAF1, ATXN10, CCDC86, BMPR2, CDC42BPG, CCDC13, CCDC34, CCDC80, ARFIP2, PEX39, BEX2, CDK7, CAPN10, ALDOA, ACADL, ARID4B, ABHD12B, BSND, ADAMTS12,
BTBD9, GRK3, ATG3, CEND1, ANKAR, ANKRD17, AIRIM, CCDC102B, ZNF22-AS1, ACVRL1, ALS2, CAMLG, ASPM, ADAM11, ANXA7, ADAMTSL4, AGFG2, ALKBH4, CA13, BEX5, BTN3A1, ATG4A, S1PR3, ACSL3, ATRAID,
ASGR1, ANK3, ATP6V1E1, APOLD1, AOX1, AVL9, C1QL2, BCS1L, BTF3, ACSL6, CCDC9B, CCDC121, BBOF1, ATP5MC2, AVPR1A, FMC1, ANGPTL4, XTBD1, B4GALT1, ACAA2, CBARP, CBX3P2, ARHGAP40, CACFD1, CALR3,
AHNAK2, ATP5IF1, BMPR1A, CCNYL1, ATRN, ANK2, ANAPC10, ADRB1, ANXA4, CACNG8, ADIRF, AGAP3, ARF4, CDC42EP3, CCT6A, CALCR, ABHD10, CALR, ATRX, CENATAC, ACTR6, BRCA2, ACHE, C8orf48, ASTE1,
C6orf52, ATP5ME, APOL2, BTBD1, AMFR, C12orf43, ALG1, ATP10D, AGPAT1, CDKN2D, BCDIN3D, NKAPD1, AAMP, CADM4, SVBP, ANXA11, BTG2, CCNC, ABCD1, ALKBH8, ATM, METTL26, SPRING1, CABIN1, BBS2,
BLOC1S6, ADARB1, CCR10, ATPAF2, CDK8, ANKRD13A, C1orf174, CALU, AOPEP, BCL3, AAAS, C8orf44, CBFA2T2, C3orf38, CCDC69, AQP3, AGK, AKAP13, ATG10, ARL5C, CFAP20DC, AMN1, CARNS1, CC2D1B, B3GNT9,
ASNSD1, BICD2, ACVR1B, C12orf57, ATF6, ALDH3B1, ADD1, QNG1, BDKRB1, B2M, ANKDD1A, ANKRD34A, POPDC1-AS1, ARX, ACAD9, CCDC122, CD109, ANGEL1, BLOC1S1-RDH5, LY6S-AS1, ACADS, AMZ2P1, RMP64, CDK5RAP2, BCL7A,
CD248, CAV2, C22orf23, BUD13, TMEM266, APBA3, ANKRD24, BLOC1S1, C9orf43, BLVRA, ADCK5, ABCE1, CFAP418, C8orf76, BUB1B, BCAN, CAPRIN1, B4GALT7, ALX4, AP1AR, CDK5R1, CENPE, ARL10, INAVA, CADM3,
GPAT3, CCDC144BP, ADCY5, BEND3, AREL1, CDC73, C18orf32, ATP8B2, ARID3A, CCDC78, ABCB4, ANGEL2, BSCL2, APOBEC3F, BDH2, ANO8, C14orf132, ACP2, DNAI7, MTRFR, ANKRD50, TLE5, CCDC14, ACTR1B, ADCY1,
ARHGAP1, ATL3, ARMC5, CENPB, PRMT2IP, CD63, BACE2, CDCA4, ARHGAP12, ATG5, ADAM15, AP2A2, CCDC90B, CCDC82, ALDH1B1, APLP2, ADAMTSL3, ACP6, ANKRD16, ALG5, BAG5, ANKEF1, APLP1, ACAD10, CCDC71,
C8orf44-SGK3, ARGLU1, ATP2B4, BEAN1, CCNA1, ANP32A, CBLN1, BCAS3, ASF1A, PCOTH, APEX2, C2orf72, AP1S3, CDC25C, AHSA2P, NOPCHAP1, CAPZA1, CDK11B, ANKHD1-EIF4EBP3, TRMO, CDCA3, CACNB3, AGA, BCL7B, BICDL1,
CARS2, AEBP2, NOCT, ADAP2, ADCY8, BMS1P4, ATXN7L3, C19orf44, CAMKV, BMS1P1, AHSA1, CELF1, CDK6, ARFGAP3, BCL2L2-PABPN1, CD160, AMIGO1, ADAMTS19, TSPOAP1, MYG1, BRSK2, BRME1, AZIN1, CASC15, CAMK2N1,
CCDC50, PIERCE1, CDC20B, ABCC4, ARHGAP31, AMDHD1, ALG9, SNHG28, ALDOC, BLVRB, CCDC28B, BLZF1, CBR4, ABHD14B, AK7, CCDC144CP, CCNG2, ATF7IP2, ARMC2, AJUBA, ATG2A, C12orf75, C2orf42, BCL11B, CAPNS1,
BCL2, ACTR2, ABCA7, AKR1B15, CDS2, ANP32B, ABCF3, ARPC5, C9orf78, ANKS1B, C12orf71, C1orf122, ATAD2B, ARIH2, YJU2, AHCY, ASAP3, BORCS6, ART5, ACACA, ANKRD19P, CDKN1A, BSDC1, ATP5MF, ANKRD33B,
LINC03042, CDK9, MAIP1, BACE1, ACTA1, ATP5PF, C4orf46, AKIP1, ACSS3, BOK-AS1, ANKRD13B, ANKRD34B, CDC25A, BTG4, BMAL1, CASKIN2, ASPHD2, ATXN7, CDADC1, BCAP31, BARX2, ANKRD20A11P, BBS7, AARS2, BMP2K,
APBB3, CDC25B, AZI2, B4GALNT1, DMAC2, CDC37, CRMA, BBS9, ABHD2, CCDC175, ARHGEF11, ACP1, ACKR3, BLOC1S5, CCDC107, AMER1, ANKRA2, ADPRH, CAPN7, CDC5L, DGLUCY, CCDC12, ANO5, BID, C4orf33,
AUH, CA7, ARL6IP1, BNIP3L, ANTXR2, ACER3, ADAMTSL1, BTN1A1, BRINP2, AP3S1, ADAMTS5, ADGRB2, AATF, ACAA1, CD58, BTN3A3, CCAR1, CDC37L1, ATP9B, CCDC152, AK9, CA2, C1QTNF4, CACNB2, ARHGAP26,
ATL1, AKIRIN1, C19orf73, BECN1, AFAP1L1, ATP6V0E1, ATP5PB, C4orf36, BTBD3, GET3, CASZ1, BORA, BTN2A1, BLOC1S3, CALB2, ARHGEF18, BROX, ANPEP, CDC23, CCDC85A, CARD6, AASDHPPT, CBR3, EPOP, ANGPT1,
ALDH4A1, CACNG2, CATSPERG, C1QL4, CDC16, DNAAF9, FAAP100, ACRBP, BCL10, CCDC180, ABHD14A, FNDC11, AP1G1, NCBP3, ARCN1, ALDH9A1, ANKFY1, CHCT1, ARMC10, AP1M1, ALMS1, DEUP1, CCDC24, CEBPG, AJM1,
AFF2, BMERB1, ANKRD54, RIOX1, B3GNT8, CACHD1, ARID5B, SGF29, ADCY3, BRI3, ABT1, ADAR, AAMDC, BCKDK, ATP6V1D, CAMK2B, ANKRD33, ADD2, ARHGAP5-AS1, ABHD4, CAB39L, APOE, BEGAIN, BZW1, WDCP,
BCKDHA, CCKBR, ADAMTS6, ACTB, ACSL1, ARIH2OS, AUNIP, ADSS1, AMACR, C5orf15, C19orf25, CCDC9, INSYN1, ACOX1, CCDC136, ARHGEF7, BIRC6, BANP, CPLANE1, CACUL1, BAG3, BTG3, C10orf88, ANG, ANO6,
ANGPT2, CALCRL, ARMC6, CDK5R2, ADA, CCDC57, ACTG1, ATG12, CD200, ADORA2B, C1orf56, APH1B, AGPAT3, CAPG, AMER2, PVALEF, C6orf118, CCND1, AGBL3, SLF1, BMP2, LINC02875, TEDC2, AAR2, AHNAK,
ADHFE1, BAIAP2L1, ABCA11P, BBS5, CDAN1, ADAMTS14, CCP110, AP2M1, CARD8, CCZ1, ATP10A, TWNK, B9D2, BRPF3, BRD9, ALAD, ZNG1C, ATP5MJ, CDH11, ADGB, BFSP1, CDIN1, AMPD2, CD47, ARHGAP5,
ARMCX2, C18ORF21, CDIP1, PEAK3, ATG13, ADAMTS20, C1R, CDK18, CAMTA1, CAV3, AKR1A1, CBX7, ABHD17B, ARHGAP33, CCND2, CBLN2, ASB5, HIKESHI, YWHAH-AS1, ANKRD45, ARHGEF26-AS1, CLBA1, AP2S1, ARHGEF28, BPHL,
AMMECR1L, CDK5, FAAP20, BEX4, ANKIB1, AASDH, CC2D2B, ARC, C6orf132, CCDC43, ATXN3, AUP1, CACNA1G, AFAP1, ARID1A, BABAM1, VSIR, CCDC160, ARHGAP17, AGL, LINC02908, ANAPC2, C8orf33, BRAT1, C1orf74,
CBL, BEND6, AZIN2, ANKRD28, AKAP11, FSAF1, AMN, ATP6V0A1, BCL2L1, BMP8B, CD82, API5, CDC42EP5, ABCB6, ADAT3, ANKLE1, CDC34, BIRC5, AKAP7, ATP8B3, CAND1, CDR2L, ARAF, ADAM23, TMEM132E-DT,
CCDC93, MICOS13, ALKBH1, BRMS1, ZNG1A, BABAM2, BRD8, CCDC117, BRCC3, AGBL5, AIRE, C1orf21, CENPC, BIK, CCNB2, VPS50, CAPZA2, BTN2A3P, ADGRE2, ATP12A, BCL2L2, AGAP1, ATP6V0CP3, ABRACL, AGMAT,
LINC02817, CDC20, BCOR, BRAP, CDC42BPA, ACD, CCDC39, BNIP2, ANAPC11, BDP1, CACNG4, ADGRL4, CAMK2D, ARAP1, CAMK2N2, ANKRD6, MIX23, AARSD1, ADGRE5, ARRB2, ADNP2, ACSS2, DEMA1, KICS2, ARL4A,
ADRA1B, C5orf34, CBX3, ABHD13, ARL5B, ADAMTS2, ATP6V0D1, CDK16, ASIC1, LINC02693, BCHE, VXN, ATP6AP1, ALG10B, CHLSN, ATAD3A, ATP8A2, CBLL1, APBA1, BCO1, ACSM3, C1orf220, ABHD18, AQR, BUD31,
CAPN2, CCDC149, CCNG1, C1orf198, AGGF1, CCSER1, ADAM17, CAT, BCL6, ABI2, ODR4, ATG9A, CAGE1, AKR1E2, C1QL3, BEX1, CENPA, ADAP1, ADO, ADPGK, BUB1, IFTAP, ADPRM, CBX1, C12orf56,
ATF7, CACNB1, CARM1, ACYP2, ALG6, BDNF, CCL2, AAGAB, CCDC18, ARHGEF39, ACTN2, ADGRA2, CD8A, CCDC71L, C9orf85, ARHGEF16, ANAPC7, CABLES1, C1RL-AS1, ATF5, ADAMTS8, C1orf52, BOLA3, AMPD3, ARNT,
CALD1, CCDC178, CCDC170, CDNF, B3GALT6, CEP15, ALKBH6, ACVR1, ASNS, CDK4, AVPR1B, ACYP1, ADAM12, CCDC40, C3orf52, C3orf70, BCAR3, BSPRY, ALOX5, ARPC1B, C19orf12, ARMCX3, CCDC169, CCT2, SHFL,
ARHGDIA, C2CD4B, AP1G2, ANKRD13D, ATPAF1, CDH23, ANKRD36, BACC1, REX1BD, CABLES2, ASB8, CBFB, BOLA1, SAMTOR, CASP3, ASCC1, AGFG1, ACOT7, BCAP29, ALX1, CDO1, ADAMTS1, BCL11A, CELSR1, ASAP1,
CDPF1, BYSL, HROB, CD1D, AK3, ATRNL1, ATXN2, ALOX15P1, B4GALNT4, ATG16L2, ADISSP, CECR7, APPL2, ARHGEF1, ANKRD20A4P, ALG12, ADRA1D, ATP5PO, CASP7, ACTN4, CCDC88A, C11orf87, ANKHD1, ABCA5, BANK1,
BAZ1A, ALG14, ARHGDIB, CACNA2D1, BAG4, CDH4, BBS1, RMC1, ANAPC15, ABHD14A-ACY1, BASP1, APCDD1L, ANKRD18A, APOL6, DIPK2A, BHLHA15, ANAPC5, CDH24, BIVM, ABHD11, CD81, BICD1, BMF, BNIP1, ARL6IP4,
ATXN7L1, ANKZF1, RIMOC1, CCDC85B, CADM2, CD14, TCIM, ARSI, C2orf69, AMOTL2, CADPS2, CA5BP1, AAK1, QTGAL, CDK17, ADGRV1, ASB7, C1orf54, AIFM1, CIMIP6, ATRIP, AK8, CCDC146, B3GALT4, ARRDC4,
C10orf67, BLMH, CD276, CABYR, ASIC4, CCT8, CDYL2, ATP1B2, SMIM29, BAMBI, ABI3, CCDC62, AP4S1, BDNF-AS, CD24, ANO3, GPRASP3, ABAT, ALG10, CARHSP1, MACIR, HPF1, ATXN1, ATP6V1H, BCAM,
AKAP10, BIN3, ARHGAP11B, BBX, AVPI1, CCDC92, CA12, ATP5F1C, CCDC8, NICOL1, CCAR2, LIAT1, C1orf35, ABHD5, AMOT, CCDC87, ARL2-SNX15, CCDC85C, ATG4B, ATP13A2, APC, CFAP65, CABP1, CDKN2A-AS1, ABCA3,
BAIAP2, ATP2A1, ARMCX1, ARMCX5-GPRASP2, ZNG1B, BCL2L10, ANXA3, ABCG4, C1GALT1, CCDC148, ARPC5L, CAD, C19orf47, ARL9, BHLHE41, ASPH, AFMID, CAMKK2, ADAM19, CCDC83, CACYBP, C2CD4A, CACNA2D3, ATF1, C11orf91,
CASP9, ATP7B, BIRC2, ATOX1, CDHR2, ATP9A, CCNI, ADRA1A, GON7, NAXE, CDKAL1, ATP1B1, ATP13A1, ATP6V1G2, ARSG, CDK13, ACTR1A, BOD1, CALCOCO1, AFF1, ACOT11, CACNA1C, BRF2, ADAMTS7, CARD10,
CFAP97D1, ASCL2, CDKL2, ADCK2, ALPK3, GPAT4, ARL14EP, BAZ1B, C18orf54, AGO3, ACTL6A, CELF6, C17orf58, ACOT12, BBLN, CCDC32, C1RL, CD68, PAK6-AS1, CCT7, ABCD4, CATSPERT, CCT6A2P, ANAPC13, ADAMTS16,
PGCKA1, CCNB1, APLF, MTNAP1, KCNJ5-AS1, C11orf24, ABCD3, ATP2B2, C11orf71, CDA, RPP38-DT, ARHGEF10, CFAP68, ASAP2, ATF7IP, BMAL2, ABCA8, BHMT2, AP3B2, BMS1, ADCY9, BTF3L4, BDKRB2, ARHGEF9, ATIC,
CASC3, ALOX15B, CDC42BPB, MAPDA, AK4, ACOT2, NDUFAF8, AGPAT5, ANOS1, ADIPOR1, ATXN2L, APOO, BCAT2, CDC42EP2, CCL20, AP5Z1, CCNE1, ATP11B, AP4M1, BBIP1, BRMS1L, ADAMTS15, RTL10, ALYREF, ACADSB,
APCDD1, ADCY4, BRI3BP, BRPF1, C19orf53, AP5M1, CANT1, CEBPD, CRYBG1, CCDC150, ACLY, ALDH18A1, C6orf141, ADCK1, AJAP1, APIP, CDK5RAP1, APMAP, ATP5F1D, CD46, ABI3BP, BNC1, AR, CD59, AGPAT2,
CC2D1A, COXFA4L3, BCL9, ARFGAP2, C2orf76, ACAT2, ANGPTL2, BMP1, CCDC134, C20orf144, CCDC126, ABLIM3, ANKRD30BL, LMTK1, ACTA2, AS3MT, ABHD1, AREG, BTBD6, ADGRG2, B3GNT5, CFAP300, C11orf96, BCLAF1, ACBD4,
ANO2, ANKH, CAMSAP3, CCDC112, B3GNT2, ACVR2B, ALDH16A1, BLM, BORCS7-ASMT, AKAP9, RTRAF, ANKRD20A5P, CCDC138, ABCA1, WASHC3, CENPBD1P, ASXL3, ARMCX5, ABHD17C, AURKA, APEH, ARL5A, ACE, ARPIN, CALB1,
CAP1, CCDC110, ANAPC1, ABL1, ALDH7A1, BAP1, C9orf163, ARHGEF17, ASAH1, ARID3C, ANO10, BCL2L12, ANKRD9, TMEM250, CAV1, CDKN1C, AXIN1, AGTPBP1, CCNO, BHLHA9, CCS, CCDC61, B3GAT1, ANKRD31, BEST4,
ATAD1, C1D, CCDC142, ATAD5, CAB39, CDKN2A, CALCOCO2, CCDC106, B3GNT1, CA5B, ADGRG6, ACTR3C, C17orf107, CDH3, ANKRD18B, ARHGAP10, LINC02913, CDC6, ARHGAP6, ALDH5A1, CDH13, ANKRD29, ALKBH2, CCSER2, ASRGL1,
ANKRD13C, ASH2L, ANP32E, CD83, CDKL4, ATOH1, APTX, CSTPP1, INTS15, AFG3L1P, ADGRD2, ODAD3, CADM1, ARNT2, CFAP184, LINC02897, C2CD5, AMIGO2, BRIX1, ATP8A1, ARSK, HOATZ, ANKRD40, CELF2, B4GALT3,
ARID3B, ASCC2, CCNB1IP1, C9orf40, ACBD5, B3GAT2, B3GALT5-AS1, CD2BP2, ALOXE3, ACBD3, CBX2, AGTRAP, ARMH3, ARRB1, ALG11, ASTN1, SLIRP-OT1, ACO2, APOC1, ANKRD36B, LTAP1, C3orf80, ATOH7, B4GALNT3, AP5S1,
C1orf50, AMDHD2, POPDC1, ATP6V1C2, BCL7C, ASB6, ACBD6, ACOX2, CAPN1, AMIGO3, CATSPERE, BLOC1S5-TXNDC5, BRINP3, AURKB, CACNA1A, ABLIM2, CAND2, ADCY6, CEMP1, CCDC7, ATG4D, BNIP3, AFAP1L2, COA8, BRD7,
ATP6V0C, CYBC1, BPTF, ABHD17A, APOM, CEMIP, C11orf68, ARHGEF10L, BOK, BTN2A2, PRXL2C, ACADVL, ASPHD1, B4GALNT2, ALPK1, BTN3A2, C22orf39, BSN, APH1A, ACTRT3, BAG2, CD164, GOLM2, ADGRF3, BAD,
ANKRD1, CALM1, ACTN3, CBX6, CCDC77, ADGRL2, BBS10, ECRG4, AQP5, AK1, BHLHE40, BHLHE22, ABTB3, CACNA2D2, ANKRD53, BRAF, CDH6, CAP2, AIDA, AARD, BAZ2A, C1S, CAST, DRC2, CCNI2,
B4GALT5, RLIG1, CALHM2, ARTN, C1QL1, CELSR2, ARF5, C12orf42, AGRN, ATXN1L, ANKS1A, ATP5MC1, BARHL1, ACIN1, ARHGAP11A, CELSR3, CCDC102A, ADRB3, C16orf95, ARHGAP29, CATSPERD, ATG16L1, ATP1A2, AADAT, ADNP,
ARMC1, CALM2, ABCC6, ATP5MG, TEDC1, ALG8, AP3M2, SELENOH, ANKS3, BTD, ALPL, ARHGAP42, BTG1, BOC, ARHGEF6, VMA22, LINC03040, CASK, CFAP263, ADAMTS10, BMP3, CCPG1, CCT5, AGTR1, ABCC6P2,
BRD3, ANAPC4, ABCB9, AEBP1, AK2, CCND3, ASH1L, BRIP1, ABHD3, FIMP1, CD151, AKR1B1, C3orf18, BAX, BPNT1, SHLD1, CARNMT1, AKT1S1, SPOUT1, ATF4, CASP10, ARHGEF25, AXL, ANKMY1, CFAP276,
ATP5F1A, ARHGAP21, AUTS2, ARHGEF12, APRT, ADD3, ATP5F1B, CEBPB, BOP1, BCL2A1, CASKIN1, CCNH
